Organism: Homo sapiens
Source: Harmonizome dataset HPO Gene-Disease Associations
Set type: phenotype
Association: gene-phenotype associations by mapping disease genes to disease phenotypes
Measurement: association by data aggregation

Genes (220):
MT-ND1, TSEN34, DOK7, PROKR2, CEP57, MYO5A, VLDLR, PAX6, GMPPB, HSD17B4, SOX2, TERC, POMK, TMEM216, FGFR1, RPS6KA3, POMGNT2, RDH12, LRAT, JAM3, MT-TS2, RAB3GAP2, KIF7, L1CAM, MT-TK,
PHGDH, RPGRIP1L, NDP, RAB18, CHRND, TCTN2, SCARF2, SMARCA4, CHRNG, NAGA, IQCB1, RBM10, DHCR7, PDZD7, POMT2, NELFA, KRAS, RXYLT1, CRB1, AIPL1, TSEN54, PTF1A, TMEM231, NFIX, FGFR2,
ABAT, MT-ND6, MT-CO2, RAB3GAP1, PIGT, SDHC, EPG5, OTX2, WASHC5, DKC1, SIX3, IMPDH1, FKRP, B3GNT1, DPM2, GJA1, GLI3, TUBGCP6, FLVCR2, TMCO1, MKS1, MBTPS2, PIGA, VHL, MT-ND4,
POMGNT1, FIG4, ZNF423, PTEN, NMNAT1, L2HGDH, CHRNA1, AHI1, OCLN, SDHB, INPP5E, CAMTA1, USH2A, TMEM67, FMR1, MT-TE, CHD7, ROGDI, GUCY2D, NIPBL, CEP41, ERCC6, BUB1, TSEN2, PDE6D,
SMARCE1, MT-CO3, CSPP1, ARL13B, B3GALNT2, MT-TS1, WHRN, LARS2, COL4A1, MEF2C, PRRX1, GJB2, PCDH15, RBM8A, SEMA3E, OPHN1, USH1C, SLC25A19, KLLN, HDAC8, MT-TL1, CPLANE1, SIL1, GPSM2, RARS2,
SMC1A, FGFR3, MT-TF, ALMS1, FLNA, TERT, ALX4, MGME1, TMEM138, ERCC1, KCNJ13, PMM2, OFD1, DYNC1H1, MT-ND5, TULP1, CCDC22, ERF, VRK1, RAD21, ASNS, FKTN, MYO7A, RPE65, NSD2,
POMT1, CRPPA, LARGE1, ARID1B, SLC25A1, LYST, TMEM237, PAFAH1B1, SPATA7, ADGRG1, HARS2, PIK3CA, B9D1, RD3, CRX, CHMP1A, SOX3, CDH23, NPHP1, SOX11, PIEZO2, TINF2, SDHD, BUB1B, AP1S2,
MT-TQ, USH1G, RTEL1, RPGRIP1, NDE1, HDAC6, GJB6, PSAT1, PLG, TUBB, HRAS, EXOSC3, BMP4, LETM1, TUBB2B, RAPSN, ADGRV1, BTD, AKT1, TCTN1, ARID1A, MT-CO1, BUB3, VPS13B, LAMB1,
TCTN3, CIB2, CASK, HESX1, CLPP, HHAT, WDR81, SLC9A6, CEP290, MT-TH, SMARCB1, LCA5, RBBP8, ERCC2, ERCC5, TBC1D20, SMC3, GDF6, CC2D2A, MT-TW

Set: aplasia/hypoplasia of the cerebellum
Link: http://compbio.charite.de/hpoweb/showterm?id=HP:0007360
